# Myo1c (myosin IC)

Organism: Mus musculus
Source: TransmiR v3, ChIP-seq

Level 1: binding at a predicted promoter (1):
mmu-mir-6236
